Organism: Mus musculus
Source: Mouse Genome Informatics, Mammalian Phenotype annotations of single-gene genotypes

Genes whose perturbation gives this phenotype (2):
- Enpp1 (ectonucleotide pyrophosphatase/phosphodiesterase 1): Enpp1<asj>/Enpp1<+> PMID:23798568
- Ace (angiotensin I converting enzyme): Ace<tm1Keb>/Ace<tm1Keb> PMID:8642790; Ace<tm9Keb>/Ace<tm9Keb> PMID:21115616

Further genes annotated to more specific terms (2):
- Foxc1 (forkhead box C1)
- Bmp5 (bone morphogenetic protein 5)

Phenotype: abnormal renal artery morphology
any structural anomaly of the pair of major vessels which arise off the side of the abdominal aorta, immediately below the superior mesenteric artery, and supply the kidneys with blood; small branches of the renal artery also supply the suprarenal gland, the ureter and some surrounding tissues
Identifier: MP:0011317
Parent terms: is a abnormal kidney arterial blood vessel morphology
Child terms with annotated genes: abnormal right renal artery morphology (2)
